BL6197 (NR2F6)
Homo sapiens, Harmonizome dataset NURSA Protein Complexes

Set type: protein complex
Association: protein-protein complex associations by identification of protein in complex recovered using IP-MS
Measurement: protein complex by immuno-precipitation followed by mass spectrometry

Genes (139):
ACTG1, ACTG2, AIDA, ANXA2, ARHGAP6, ARHGEF1, ATG16L1, ATG5, B3GLCT, CAPRIN1, CCT3, CDC5L, CFAP161, CPAP, DCD, DDX17, DDX21, DDX39A, DDX41, DDX5, DGKD, DHX15, DHX9, DKC1, DMAP1,
DNMT1, DSP, EEF1A1, EEF1A2, EEF1D, EEF1G, EFTUD2, EIF2S1, EIF4A1, EIF4A2, EIF4A3, EPRS1, EPS15L1, EXOSC10, EXOSC9, FAM169BP, FLJ33544, G3BP2, GAB2, GOLGA2, GTF2I, H1-6, HCFC1, HNRNPK, HNRNPM,
HNRNPR, HNRNPU, HSP90AA1, HSP90AB1, HSPA1B, HSPA2, HSPA5, HSPA6, HSPA8, HSPB1, KARS1, KHDRBS1, LMNA, MAD1L1, MAP4K4, MARS1, MATR3, METTL3, MKI67, MTHFR, MYH9, NAT10, NCOA7, NDRG1, NOLC1,
NOP2, NOP56, NPM1, NR2F2, NR2F6, NUCLEOLIN, PABPC5, PAICS, PARP1, PATJ, PCBP2, PCBP3, PGAM5, PHGDH, POLDIP3, POLR1E, PPP1CB, PRPF3, PRPF31, PRPF4, PRPF6, PWWP3B, RBM27, RBM39, RFC2,
RFC4, RIPK3, RPL10A, RPL11, RPL13, RPL24, RPL7A, RPL8, RPS3, RPS3A, RPS4X, RPS6, RPS8, RUVBL1, RUVBL2, SART1, SEPTIN2, SFPQ, SNRNP200, SNRPA1, SNRPN, SPATS2, SRRM2, TARDBP, TBL3,
TCOF1, TOP2A, TOP2B, TRIP13, TUBB, TUBB2A, TUBB4B, TUBB6, UBQLN1, UBQLN4, USP39, WRAP53, YBX3, ZGPAT
